microRNA set: Salivary gland neoplasms
Species: Homo sapiens
Database: miEAA, MNDR precursor

microRNAs (35):
hsa-mir-337 hsa-mir-589 hsa-mir-301b hsa-mir-29c hsa-mir-935 hsa-mir-144 hsa-mir-769 hsa-mir-627 hsa-mir-299 hsa-mir-1287 hsa-mir-511 hsa-mir-449a hsa-mir-1180 hsa-mir-23b hsa-mir-301a hsa-mir-1247 hsa-mir-662 hsa-mir-654 hsa-mir-611 hsa-mir-619 hsa-mir-495 hsa-mir-449b hsa-mir-20b hsa-mir-188 hsa-mir-1236
hsa-mir-600 hsa-mir-376a-2 hsa-mir-154 hsa-mir-376a-1 hsa-mir-545 hsa-mir-302c hsa-mir-409 hsa-mir-635 hsa-mir-582 hsa-mir-641
